# negative regulation of gene expression

Organism: Macaca mulatta
Source: Gene Ontology annotations
Aspect: biological process
Further genes annotated only to more specific terms: 592
Evidence codes: IBA biological aspect of ancestor; IEA electronic annotation; ISS sequence or structural similarity

Any process that decreases the frequency, rate or extent of gene expression. Gene expression is the process in which a gene's coding sequence is converted into a mature gene product (protein or RNA).

Genes annotated directly (4):
- MSX1 (msh homeobox 1): acts upstream of, ISS
- PARP9 (poly(ADP-ribose) polymerase family member 9): involved in, IBA; IEA
- CCL3 (chemokine (C-C motif) ligand 3): involved in, ISS
- PARP14 (poly(ADP-ribose) polymerase family member 14): involved in, IBA; IEA

Genes annotated directly: involved in, IEA (139):
RCOR1, GATA4, FMR1, SIRT1, NOTCH1, NKX3-1, SFMBT2, DDRGK1, ATOH8, TBK1, YAP1, MSR1, DLL4, NOS2, LDLR, SMCR8, HIF1A, PINK1, CITED2, PGR, POU3F2, WNT4, HAVCR2, SPI1, CD3E,
CD28, CLDN19, ZC3H12A, ITGB8, EMILIN1, IGF1, HRAS, SFRP1, TFAP4, SERPINE1, STC2, SOX11, ACVRL1, NOTCH2, BMP2, DIP2A, KLF4, ID2, SMAD2, ACE, OVOL2, LOC698724, FOXP1, TAF1, ANXA7,
CTCF, TTBK1, PDCD10, TP53INP1, PLA2G3, RIDA, PTBP1, DICER1, FYN, AURKA, PRKN, PDGFB, OCLN, IFNG, LGMN, CCR1, VEGFA, ESR1, HAND2, PRKAA1, HNRNPK, PC, STOX1, CTNNB1, CDC45,
NFKB1, YY1, VHL, GATA2, NOCT, SAMD7, GATA5, ZNF503, PSEN1, CHD4, TRIM6, CILP, POU4F1, PML, ZNF540, HINFP, MECP2, FBXW7, DGKQ, TGFB2, ZNF281, KDR, PTPN22, HBS1L, RBMS3,
MYADM, BMP4, RACK1, CREB3L1, PAWR, FERMT1, NR0B2, PLAG1, STAT3, ENG, LOC100425088, MYCN, EDN1, TNF, KDM4A, PICALM, TARDBP, FGF19, ATP2B4, CD36, REST, APP, CLDN3, REL, ZNF148,
SFRP2, AKT1, DNMT1, PRKAA2, PPARG, SHH, PTRH2, LRP3, PTH, PARK7, ZNF410, APOE, HEY2, SH3GL2

Genes annotated directly: involved in, IBA (8):
CCDC3, DDX3X, DDX3Y, LOC114680148, PARP10, PARP15, SETDB1, SETDB2

Genes annotated directly: involved in, IEA; ISS (4):
- HMGB2 (high mobility group box 2)
- CD34 (CD34 molecule)
- TGFB1 (transforming growth factor beta 1)
- GPER1 (G protein-coupled estrogen receptor 1)

Identifier: GO:0010629
Parent terms: is a regulation of gene expression; is a negative regulation of macromolecule biosynthetic process
Regulates: negatively regulates gene expression
Child terms with annotated genes: negative regulation of cytokine production (193); negative regulation of production of molecular mediator of immune response (23); mRNA catabolic process (117); transposable element silencing (30); post-transcriptional gene silencing (36); negative regulation of translation (103); regulatory ncRNA-mediated gene silencing (83); negative regulation of RNA splicing (16); negative regulation of gene expression, epigenetic (141); mRNA destabilization (66); negative regulation of protein maturation (10); negative regulation of miRNA processing (3); negative regulation of rRNA processing (1); negative regulation of tRNA processing (1)
